# translation repressor activity

Organism: Rattus norvegicus
Source: Gene Ontology annotations
Aspect: molecular function
Evidence codes: IBA biological aspect of ancestor; IEA electronic annotation; ISO sequence orthology; ISS sequence or structural similarity

Antagonizes ribosome-mediated translation of mRNA into a polypeptide.

Genes annotated directly (11):
- Cirbp (cold inducible RNA binding protein): enables, ISS; ISO
- Cyfip1 (cytoplasmic FMR1 interacting protein 1): enables, ISO
- Eif4ebp1 (eukaryotic translation initiation factor 4E binding protein 1): enables, ISS; IBA; ISO
- Eif4ebp2 (eukaryotic translation initiation factor 4E binding protein 2): enables, IEA; ISO
- Fmr1 (fragile X messenger ribonucleoprotein 1): enables, ISS; ISO
- Ifrd2 (interferon-related developmental regulator 2): enables, ISO
- Paip2 (poly(A) binding protein interacting protein 2): enables, IBA; ISO
- Samd4a (sterile alpha motif domain containing 4A): enables, IEA; ISO
- Samd4b (sterile alpha motif domain containing 4B): enables, IEA
- Serbp1 (Serpine1 mRNA binding protein 1): enables, ISS; ISO
- Trim71 (tripartite motif containing 71): enables, ISO

Further genes annotated to more specific terms (17):
- Aco1 (aconitase 1)
- Cpeb1 (cytoplasmic polyadenylation element binding protein 1)
- Cpeb2 (cytoplasmic polyadenylation element binding protein 2)
- Cpeb3 (cytoplasmic polyadenylation element binding protein 3)
- Cpeb4 (cytoplasmic polyadenylation element binding protein 4)
- Dhfr (dihydrofolate reductase)
- Ireb2 (iron responsive element binding protein 2)
- Paip2b (poly(A) binding protein interacting protein 2B)
- Pura (purine rich element binding protein A)
- Purb (purine rich element binding protein B)
- Rara (retinoic acid receptor, alpha)
- Shmt1 (serine hydroxymethyltransferase 1)
- Tyms (thymidylate synthetase)
- Zfp36 (zinc finger protein 36)
- Zfp36l1 (zinc finger protein 36, C3H type-like 1)
- Zfp36l2 (zinc finger protein 36, C3H type-like 2)
- Zfp36l3 (zinc finger protein 36, C3H type-like 3)

Identifier: GO:0030371
Parent terms: is a translation regulator activity
Child terms with annotated genes: mRNA regulatory element binding translation repressor activity (18)
